# 4 iron, 4 sulfur cluster binding

Organism: Gallus gallus
Source: Gene Ontology annotations
Aspect: molecular function
Evidence codes: IBA biological aspect of ancestor; IEA electronic annotation; ISS sequence or structural similarity

Binding to a 4 iron, 4 sulfur (4Fe-4S) cluster; this cluster consists of four iron atoms, with the inorganic sulfur atoms found between the irons and acting as bridging ligands.

Genes annotated directly (6):
- IREB2 (iron responsive element binding protein 2): enables, IBA
- SDHB (succinate dehydrogenase complex iron sulfur subunit B): enables, ISS
- RSAD1 (radical S-adenosyl methionine domain containing 1): enables, IEA; IBA
- DPH1 (diphthamide biosynthesis 1): enables, ISS
- DPH2 (DPH2 homolog): enables, ISS
- ISCA2 (iron-sulfur cluster assembly 2): enables, IBA

Genes annotated directly: enables, IBA; IEA (4):
- ACO1 (aconitase 1, soluble)
- NFU1 (NFU1 iron-sulfur cluster scaffold)
- NUBPL (nucleotide binding protein like)
- RSAD2 (radical S-adenosyl methionine domain containing 2)

Genes annotated directly: enables, IEA (18):
TYW1, NDUFS8, NDUFS7, NTHL1, NUBP2, LIAS, CDKAL1, PRIM2, NUBP1, CDK5RAP1, ACO2, NDUFV1, MUTYH, RTEL1, DNA2, ETFDH, MOCS1, POLR3F

Identifier: GO:0051539
Synonyms: 4 Fe 4 S cluster binding; 4 iron, 4 sulphur cluster binding; 4Fe-4S cluster binding; iron-sulfur cluster 4Fe-4S binding; iron-sulphur cluster 4Fe-4S binding; tetrairon tetrasulfide cluster binding
Parent terms: is a iron-sulfur cluster binding
